# Stag1

Organism: Mus musculus
Source: miEAA, miRTarBase mature

microRNAs (2):
mmu-miR-26a-5p mmu-miR-324-3p
